Set: Hey
Species: Homo sapiens
Database: Enrichr library DepMap CRISPR GeneDependency CellLines 2023
Set type: genes whose CRISPR knockout reduces the fitness of a cancer cell line
Resource: https://depmap.org/

Genes (598):
AARS2, ABHD17A, ACD, ACTR1B, ACTR5, ACVR1B, ADAM11, ADAT2, ADAT3, ADH5, AGL, AK2, AKIP1, AKIRIN1, ALDOC, ALG10B, AMY2A, ANKRD17, ANKRD39, ANKS6, ANXA13, APBA2, APEX2, APOOL, ARHGAP11A,
ARHGAP27, ARHGEF11, ARHGEF5, ARID4B, ARL6IP6, ARMC10, ARMC5, ARMC6, ARPP19, ASH2L, ASPM, ATF7, ATG4C, ATP23, ATP5MC1, ATP5MC2, ATP5MG, ATP5PF, ATXN10, ATXN2L, AVIL, B4GALT3, BAP1, BCAP31, BLTP2,
BNIP3, BORCS8, BRAT1, BRCA2, BRI3, BRPF1, C10orf95, C17orf58, C18ORF21, C1D, C1orf122, C1QBP, C9orf78, CA5A, CACNB3, CAND1, CBX1, CC2D1B, CCDC12, CCNB1IP1, CCNC, CCNG1, CCNT1, CD2BP2, CD3D,
CDC25A, CDC25B, CDC42SE1, CDCP2, CDH2, CDK5RAP3, CDK6, CDS2, CEP131, CERS2, CHD1, CHD7, CHMP4A, CHTF18, CHTF8, CHTOP, CIMAP3, CIRSR, CITED2, CITED4, CLK2, CMIP, CMTR2, CNFN, CNOT2,
COIL, COP1, COX6B1, CPSF7, CRK, CS, CWC25, CXXC1, CYB561D1, CYB5B, CYB5R4, CZIB, DAP, DAXX, DCAF6, DCTN1, DDA1, DDN, DDX1, DEPDC1, DERL1, DET1, DHX35, DMRTB1, DNAJC19,
DNLZ, DOCK7, DOLK, DPH1, DPH2, DPH5, DPH6, DPY30, DRAP1, DSTN, DYNLT1, E2F1, E2F3, EEF1A1, EEFSEC, EFNA3, EHMT2, EIF4EBP2, ELF2, ELMO2, ELOF1, EMC1, EMC2, EMC4, ENO1,
ENSA, EPC2, EPOP, ERBIN, ERCC6L, ESCO2, EXTL2, FAAP100, FAM117A, FAM25A, FANCI, FANCM, FAR2, FARS2, FBLIM1, FBXO42, FCGR1A, FERMT2, FGFR1OP2, FOSL1, FOXM1, FOXO3B, FUBP1, FZR1, G6PD,
GALK1, GATAD2A, GCN1, GCSH, GGT1, GGTLC1, GLI1, GLMN, GLRX5, GMNN, GOT2, GPATCH1, GPI, GPX8, GRK2, GSTM3, GSTM4, H2AC21, H2AC7, H2AC8, H3C11, H3C4, HADHA, HAPLN2, HAPSTR1,
HCN2, HEATR6, HEMK2, HJV, HMMR, HNRNPA1, HNRNPA1L2, HOXC11, HSD17B10, HSF1, HSPA14, HUS1, IGF2BP2, IGLON5, IL36A, IL36R, IMMT, IMPDH2, INHBE, INS, INSL5, INTS10, INTS13, INTS15, INTS4,
IPO5, ISYNA1, ITGAV, JAZF1, JMJD6, JPT1, JUN, KCTD10, KIAA2013, KIF18B, KIF2C, KIFC1, KLF16, KLRC2, KMT2D, KMT5B, KNTC1, KPNA2, KRAS, KRT8, KRTAP10-9, KRTAP17-1, KRTAP21-1, KRTAP4-5, KRTAP5-3,
KRTAP9-6, KRTCAP2, LAGE3, LAMTOR1, LAMTOR4, LAMTOR5, LCE1B, LCE1F, LCE2C, LCE3A, LCMT1, LEMD2, LENG8, LGALS9, LIAS, LIG1, LIMD2, LIN37, LIN54, LIN9, LLPH, LMBR1L, LMNA, LSM12, LSM14A,
LTB4R, LYPLA1, LYSMD1, MAEA, MAP3K11, MAPK1, MAPRE1, MBTD1, MBTPS2, MCMBP, MCPH1, MDM2, MEAF6, MED19, MED23, METTL1, METTL15, METTL5, MIB1, MICOS10, MINDY2, MIOS, MITD1, MIX23, MMGT1,
MORF4L1, MPHOSPH6, MPHOSPH8, MPRIP, MRE11, MRPL14, MRPL24, MRPL50, MRPL58, MRPS17, MRPS25, MRPS35, MTMR4, MTRF1L, MXRA7, MYBL2, MYBPHL, MYSM1, NAA30, NAA35, NAALADL1, NACA2, NAF1, NASP, NDE1,
NDUFAF2, NDUFB1, NDUFS1, NDUFS2, NEK2, NFKBIE, NFRKB, NIPA2, NIPBL, NISCH, NME2, NONO, NPM1, NR2C2AP, NRDC, NSMCE2, NSUN4, NUDT17, NUP35, ODF1, ODR4, ORC2, ORC3, ORMDL2, OTUD5,
OVGP1, PABIR1, PAK2, PAQR6, PARL, PARN, PAX8, PDCD5, PDCD6IP, PDCL3, PDS5A, PDS5B, PDZK1, PEA15, PEAR1, PHF12, PIAS1, PIGH, PIN4, PITRM1, PKN2, PLA2G12A, PLEKHM1, PMVK, PNISR,
PNKP, POC1B, POGZ, POLD4, POLE3, POLR1D, POLR1G, POLR2M, POM121, POT1, PPCS, PPM1D, PPP2R5C, PPP6R3, PRADC1, PRCC, PRDM10, PROCA1, PRRC2A, PRRC2C, PRUNE1, PSME3, PSMG1, PSPC1, PTBP1,
PTGER3, PTK2, PTTG1, PUM3, PYM1, PYURF, QRICH1, RABGEF1, RABL2B, RAD51B, RAF1, RARG, RBBP7, RBM18, RBM33, RBM34, RBM4B, RBMS2, RELA, REST, RMI2, RMND1, RMND5A, RNASEH2A, RNASEH2C,
RNF19A, RNF40, RPE65, RPL13A, RPL15, RPL21, RPL23A, RPL35A, RPL36A, RPL6, RPL7L1, RPP25L, RPRD1B, RPRD2, RPS10, RPS2, RPSA, RRAGA, RRAGC, RRN3, RRP36, RSAD1, RTN3, RTRAF, S100A14,
SCAF11, SCG5, SCYL1, SDF2, SEPHS2, SERF2, SERINC4, SETD2, SGPP1, SHLD2, SINHCAF, SIVA1, SLC25A38, SLC25A5, SLC2A1, SLC31A1, SLC39A10, SLC6A17, SLC7A1, SLFNL1, SMARCA4, SMARCC1, SMG1, SMS, SNRPA,
SNRPD3, SOWAHC, SPAG5, SPNS1, SPRR1B, SPTSSA, SREBF1, SSBP3, ST3GAL1, STARD7, STEEP1, STN1, STRIP1, SUMO2, SVBP, SYNCRIP, TADA2A, TAF11, TAF13, TAF1D, TAF3, TAF4, TAGLN2, TAX1BP3, TBC1D10B,
TEKT4, TEN1, THAP5, TIMM17A, TIMM50, TIPARP, TKT, TLCD1, TLN1, TMEM230, TMEM92, TNPO1, TNS2, TOR2A, TOX4, TPRKB, TRIM33, TRIM46, TRIM9, TRMT6, TRMT61A, TROAP, TSC22D2, TSEN34, TSGA10IP,
TSLIG3B, TSPAN11, TSR3, TTC22, TUBA3C, TUBB4B, TUBD1, TXNDC17, TXNDC9, TXNRD1, TYRO3, TYW1B, UBA5, UBA6, UBE2H, UBE2O, UBE2Q1, UBE2S, UBE2V1, UBL4B, UBR5, UCN, UFC1, UFL1, UFM1,
UGP2, UGT2B11, UNC50, UQCC3, USB1, USE1, USP1, USP17L10, UTP14A, VCF2, VCPIP1, VEZF1, VEZT, VOPP1, VPS16, VPS45, VTI1B, WAC, WARS2, WDR26, WDR36, WDR48, WDR59, WDR70, WDR73,
WNT1, WNT9B, WWTR1, XRCC1, XRCC2, XYLT2, YEATS2, YJEFN3, YWHAZ, ZBTB2, ZBTB39, ZBTB9, ZFC3H1, ZFP36L1, ZFP69, ZNF236, ZNF273, ZNF593, ZNF622, ZNF644, ZNF730, ZWILCH, ZZZ3
